Structure: pectoral artery
Species: Danio rerio
Database: Alliance of Genome Resources curated wild-type expression
Description: The pectoral (subclavian) arteries originate from the dorsal aorta and takes the blood outward into the fin from the paired portion of the dorsal aorta posterior to the last aortic arch  Kimmel et al. 1993.
Identifier: ZFA:0005086
Synonyms: PA; subclavian artery
Parent terms: is a anatomical entity; is a artery; part of pectoral fin blood vessel
Aspect: zebrafish anatomy

Genes expressed here (4):
- aqp1a.1 (aquaporin 1 (Colton blood group) a, tandem duplicate 1): (Larval:Day 4, immunohistochemistry) PMID:26677259
- ahr2 (aryl hydrocarbon receptor 2): (Larval:Day 4, RNA in situ) PMID:12151636; (Larval:Protruding-mouth, RNA in situ) PMID:12151636
- ren (renin): (Larval:Day 5, RNA in situ) PMID:26202224
- aqp8a.1 (aquaporin 8a, tandem duplicate 1): (Larval:Protruding-mouth, RNA in situ) PMID:27264560
